# negative regulation of autophagosome maturation

Organism: Drosophila melanogaster
Source: Gene Ontology annotations
Aspect: biological process
Evidence codes: IMP mutant phenotype

Any process that stops, prevents or reduces the frequency, rate or extent of autophagosome maturation.

Genes annotated directly (1):
- Rab39 (Rab39): involved in, IMP PMID:34638976

Identifier: GO:1901097
Synonyms: down regulation of autophagic vacuole fusion; down regulation of autophagic vacuole maturation; down regulation of autophagosome maturation; down-regulation of autophagic vacuole fusion; down-regulation of autophagic vacuole maturation; down-regulation of autophagosome maturation
Parent terms: is a negative regulation of macroautophagy; is a negative regulation of protein-containing complex disassembly; is a regulation of autophagosome maturation
Regulates: negatively regulates autophagosome maturation
